Organism: Mus musculus
Source: Mouse Genome Informatics, Mammalian Phenotype annotations of single-gene genotypes

Genes whose perturbation gives this phenotype (3):
- Cct3 (chaperonin containing TCP1 subunit 3): Cct3<Tg(Tyr)2423AOve>/Cct3<Tg(Tyr)2423AOve>
- Epb41l5 (erythrocyte membrane protein band 4.1 like 5): Epb41l5<Gt(AE0088)Wtsi>/Epb41l5<Gt(AE0088)Wtsi> PMID:17507402; Epb41l5<Gt(AE0088)Wtsi>/Epb41l5<lulu> PMID:17507402; Epb41l5<lulu>/Epb41l5<lulu> PMID:17507402
- Mtif3 (mitochondrial translational initiation factor 3): Mtif3<tm1d(EUCOMM)Wtsi>/Mtif3<tm1d(EUCOMM)Wtsi> PMID:31903419

Further genes annotated to more specific terms (112):
- Acly (ATP citrate lyase)
- Adnp (activity-dependent neuroprotective protein)
- Alg5 (ALG5 dolichyl-phosphate beta-glucosyltransferase)
- Ankmy2 (ankyrin repeat and MYND domain containing 2)
- Arhgap21 (Rho GTPase activating protein 21)
- Arhgef7 (Rho guanine nucleotide exchange factor)
- Ash2l (ASH2 like histone lysine methyltransferase complex subunit)
- Atp2a2 (ATPase, Ca++ transporting, cardiac muscle, slow twitch 2)
- Bcas3 (BCAS3 microtubule associated cell migration factor)
- Bmp5 (bone morphogenetic protein 5)
- Brca2 (breast cancer 2, early onset)
- Cdc40 (cell division cycle 40)
- Cenpu (centromere protein U)
- Chrd (chordin)
- Cmtr1 (cap methyltransferase 1)
- Cops3 (COP9 signalosome subunit 3)
- Cops6 (COP9 signalosome subunit 6)
- Cpap (centrosome assembly and centriole elongation protein)
- Cript (cysteine-rich PDZ-binding protein)
- Ctdnep1 (CTD nuclear envelope phosphatase 1)
- Cyfip1 (cytoplasmic FMR1 interacting protein 1)
- Dido1 (death inducer-obliterator 1)
- dmpl
- Dync1h1 (dynein cytoplasmic 1 heavy chain 1)
- Eef1e1 (eukaryotic translation elongation factor 1 epsilon 1)
- Eif2s2 (eukaryotic translation initiation factor 2 subunit 2 beta)
- Ercc3 (excision repair cross-complementing rodent repair deficiency, complementation group 3)
- essa1a
- essa99j1
- essam2
- Ets2 (Ets proto-oncogene 2, transcription factor)
- Ezh2 (enhancer of zeste 2 polycomb repressive complex 2 subunit)
- f8ga
- Fbxl5 (F-box and leucine-rich repeat protein 5)
- Fdxr (ferredoxin reductase)
- Fgfr1 (fibroblast growth factor receptor 1)
- Fgl2 (fibrinogen-like protein 2)
- Gata4 (GATA binding protein 4)
- Glul (glutamate-ammonia ligase)
- Gne (glucosamine (UDP-N-acetyl)-2-epimerase/N-acetylmannosamine kinase)
- Gpx4 (glutathione peroxidase 4)
- Hk2 (hexokinase 2)
- Hsd17b12 (hydroxysteroid (17-beta) dehydrogenase 12)
- Htt (huntingtin)
- Hyou1 (hypoxia up-regulated 1)
- Ilk (integrin linked kinase)
- Ippk (inositol 1,3,4,5,6-pentakisphosphate 2-kinase)
- Kmt2b (lysine (K)-specific methyltransferase 2B)
- Lias (lipoic acid synthetase)
- Lig3 (ligase III, DNA, ATP-dependent)
- Lrpprc (leucine-rich PPR-motif containing)
- Map1b (microtubule-associated protein 1B)
- Med1 (mediator complex subunit 1)
- Metap2 (methionine aminopeptidase 2)
- Mtap (methylthioadenosine phosphorylase)
- Mybl2 (Myb proto-oncogene like 2)
- Myl1 (myosin, light polypeptide 1)
- n-TUtca2 (nuclear encoded tRNA selenocysteine 2 (anticodon TCA))
- Nckap1 (NCK-associated protein 1)
- Nhlrc2 (NHL repeat containing 2)
- Nodal (nodal growth differentiation factor)
- Nr4a3 (nuclear receptor subfamily 4, group A, member 3)
- Nr6a1 (nuclear receptor subfamily 6, group A, member 1)
- Nup133 (nucleoporin 133)
- Pdcd10 (programmed cell death 10)
- Phb2 (prohibitin 2)
- Pik3cb (phosphatidylinositol-4,5-bisphosphate 3-kinase catalytic subunit beta)
- Pikfyve (phosphoinositide kinase, FYVE type zinc finger containing)
- Poglut1 (protein O-glucosyltransferase 1)
- Pold1 (polymerase (DNA directed), delta 1, catalytic subunit)
- Polg (polymerase (DNA directed), gamma)
- Polg2 (polymerase (DNA directed), gamma 2, accessory subunit)
- Prickle1 (prickle planar cell polarity protein 1)
- Ptk2 (PTK2 protein tyrosine kinase 2)
- Qki (quaking, KH domain containing RNA binding)
- Rab10 (RAB10, member RAS oncogene family)
- Rac1 (Rac family small GTPase 1)
- Rbpj (recombination signal binding protein for immunoglobulin kappa J region)
- Rgs4 (regulator of G-protein signaling 4)
- S100a8 (S100 calcium binding protein A8 (calgranulin A))
- s2ga
- Sepsecs (Sep (O-phosphoserine) tRNA:Sec (selenocysteine) tRNA synthase)
- Serpind1 (serine (or cysteine) peptidase inhibitor, clade D, member 1)
- Sf1 (splicing factor 1)
- Slc34a2 (solute carrier family 34 (sodium phosphate), member 2)
- Slc40a1 (solute carrier family 40 (iron-regulated transporter), member 1)
- Smad4 (SMAD family member 4)
- Snai1 (snail family zinc finger 1)
- Stim1 (stromal interaction molecule 1)
- Suz12 (SUZ12 polycomb repressive complex 2 subunit)
- T (brachyury, T-box transcription factor T)
- t6ga
- Tefm (transcription elongation factor, mitochondrial)
- Tgfbrap1 (transforming growth factor, beta receptor associated protein 1)
- Tln1 (talin 1)
- Tnnt2 (troponin T2, cardiac)
- Tpt1 (tumor protein, translationally-controlled 1)
- Traip (TRAF-interacting protein)
- Trim33 (tripartite motif-containing 33)
- Twnk (twinkle mtDNA helicase)
- Txnrd1 (thioredoxin reductase 1)
- Ugdh (UDP-glucose dehydrogenase)
- Vegfa (vascular endothelial growth factor A)
- Vps35l (VPS35 endosomal protein sorting factor like)
- Vps41 (VPS41 HOPS complex subunit)
- w3ga
- Wdhd1 (WD repeat and HMG-box DNA binding protein 1)
- Xrcc1 (X-ray repair complementing 1)
- Zbtb17 (zinc finger and BTB domain containing 17)
- Zfp568 (zinc finger protein 568)
- Zfp949 (zinc finger protein 949)
- Zfr (zinc finger RNA binding protein)

Phenotype: embryonic lethality between somite formation and embryo turning
death anytime between somite formation and the initiation of embryo turning (Mus: E8 to less than E9)
Identifier: MP:0006206
Parent terms: is a embryonic lethality between implantation and placentation
Child terms with annotated genes: embryonic lethality between somite formation and embryo turning, complete penetrance (95); embryonic lethality between somite formation and embryo turning, incomplete penetrance (20)
